microRNA set: CFH
Species: Homo sapiens
Database: miEAA, miRTarBase mature

microRNAs (1):
- hsa-miR-146a-5p
